# DNA nuclease activity

Organism: Rattus norvegicus
Source: Gene Ontology annotations
Aspect: molecular function
Evidence codes: IBA biological aspect of ancestor; IDA direct assay; IEA electronic annotation; ISO sequence orthology

Catalysis of the cleavage of ester linkages within deoxyribonucleic acid.

Genes annotated directly (7):
- Dnase1 (deoxyribonuclease 1): enables, IDA PMID:8428592; IEA
- Dnase1l1 (deoxyribonuclease 1-like 1): enables, IEA
- Dnase1l2 (deoxyribonuclease 1 like 2): enables, IEA
- Dnase1l3 (deoxyribonuclease 1L3): enables, IEA
- Dffb (DNA fragmentation factor subunit beta): enables, IDA PMID:11425895; IBA; ISO
- Nme1 (NME/NM23 nucleoside diphosphate kinase 1): enables, ISO
- Endog (endonuclease G): enables, IDA PMID:16407272

Shown not to apply (1):
- Map1s (microtubule-associated protein 1S): enables, ISO

Further genes annotated to more specific terms (82):
- ENSRNOG00000063954
- Fen1 (flap structure-specific endonuclease 1)
- Endov (endonuclease V)
- Pms2 (PMS1 homolog 2, mismatch repair system component)
- Hmga2 (high mobility group AT-hook 2)
- Nme7 (NME/NM23 family member 7)
- Ankle1 (ankyrin repeat and LEM domain containing 1)
- Neil3 (nei-like DNA glycosylase 3)
- Mre11 (MRE11 double strand break repair nuclease)
- Apex2l1 (APEX nuclease (apurinic/apyrimidinic endonuclease) 2-like 1)
- Rad51c (RAD51 paralog C)
- Rps3l1 (ribosomal protein S3 like 1)
- Fan1 (FANCD2 and FANCI associated nuclease 1)
- Nme8 (NME/NM23 family member 8)
- Bivm (basic, immunoglobulin-like variable motif containing)
- Aste1 (asteroid structure-specific endonuclease 1)
- Zranb3 (zinc finger RANBP2-type containing 3)
- Apex2 (apurinic/apyrimidinic endodeoxyribonuclease 2)
- Dclre1c (DNA cross-link repair 1C)
- Neil1 (nei-like DNA glycosylase 1)
- Setmar (SET and mariner transposase domain methyltransferase)
- Xrcc5 (X-ray repair cross complementing 5)
- Spo11 (SPO11 initiator of meiotic double strand breaks)
- Eme1 (essential meiotic structure-specific endonuclease 1)
- Rbbp8 (RB binding protein 8, endonuclease)
- Ercc4l1 (excision repair cross-complementing rodent repair deficiency, complementation group 4-like 1)
- Xrcc3 (X-ray repair cross complementing 3)
- Dclre1b (DNA cross-link repair 1B)
- Apex1 (apurinic/apyrimidinic endodeoxyribonuclease 1)
- Polb (DNA polymerase beta)
- Pole (DNA polymerase epsilon, catalytic subunit)
- Nme5 (NME/NM23 family member 5)
- Meiob (meiosis specific with OB-fold)
- Trex1 (three prime repair exonuclease 1)
- Aen (apoptosis enhancing nuclease)
- Ercc4 (ERCC excision repair 4, endonuclease catalytic subunit)
- Tatdn1 (TatD DNase domain containing 1)
- Hmga1 (high mobility group AT-hook 1)
- Ercc1 (ERCC excision repair 1, endonuclease non-catalytic subunit)
- Ogg1 (8-oxoguanine DNA glycosylase)
- Exog (exo/endonuclease G)
- Pold1 (DNA polymerase delta 1, catalytic subunit)
- Slx1b (SLX1 homolog B, structure-specific endonuclease subunit)
- Neil2 (nei-like DNA glycosylase 2)
- Snd1 (staphylococcal nuclease and tudor domain containing 1)
- Rag1 (recombination activating 1)
- Mgme1 (mitochondrial genome maintenance exonuclease 1)
- Rps3 (ribosomal protein S3)
- Pld4 (phospholipase D family, member 4)
- Isg20 (interferon stimulated exonuclease gene 20)
- Pms1 (PMS1 homolog 1, mismatch repair system component)
- Ptbp1 (polypyrimidine tract binding protein 1)
- Eme2 (essential meiotic structure-specific endonuclease subunit 2)
- Dna2 (DNA replication helicase/nuclease 2)
- Dclre1a (DNA cross-link repair 1A)
- Exo5 (exonuclease 5)
- Alkbh1 (alkB homolog 1, histone H2A dioxygenase)
- Tatdn3 (TatD DNase domain containing 3)
- Xrcc4 (X-ray repair cross complementing 4)
- Uchl3 (ubiquitin C-terminal hydrolase L3)
- Rad50 (RAD50 double strand break repair protein)
- Pld3 (phospholipase D family, member 3)
- Rexo2 (RNA exonuclease 2)
- Dnase2b (deoxyribonuclease 2 beta)
- Mlh1 (mutL homolog 1)
- Mus81 (MUS81 structure-specific endonuclease subunit)
- Exo1 (exonuclease 1)
- Exd2 (exonuclease 3'-5' domain containing 2)
- Xrcc1 (X-ray repair cross complementing 1)
- Aplf (aprataxin and PNKP like factor)
- Dnase2 (deoxyribonuclease 2, lysosomal)
- Nthl1 (nth-like DNA glycosylase 1)
- Ercc5 (ERCC excision repair 5, endonuclease)
- Trex2 (three prime repair exonuclease 2)
- ENSRNOG00000063582
- Rad9a (RAD9 checkpoint clamp component A)
- N4bp2 (NEDD4 binding protein 2)
- ENSRNOG00000064887
- Gen1 (GEN1 structure-specific endonuclease)
- Xrcc6 (X-ray repair cross complementing 6)
- Polg (DNA polymerase gamma, catalytic subunit)
- Slc25a16 (solute carrier family 25 member 16)

Identifier: GO:0004536
Synonyms: deoxyribonuclease activity
Parent terms: is a nuclease activity; is a catalytic activity, acting on DNA
Child terms with annotated genes: DNA endonuclease activity (68); DNA exonuclease activity (32)
